# Pheochromocytoma_cell_line

Organism: Homo sapiens
Source: Enrichr library Jensen TISSUES
Set type: genes or proteins expressed in a tissue or cell type
Resource: http://tissues.jensenlab.org/

Genes (33):
- MAP1LC3B (microtubule associated protein 1 light chain 3 beta)
- VIP (vasoactive intestinal peptide)
- BCL2L13 (BCL2 like 13)
- RTF2 (replication termination factor 2)
- PSME3IP1 (proteasome activator subunit 3 interacting protein 1)
- SOSTDC1 (sclerostin domain containing 1)
- CHMP4A (charged multivesicular body protein 4A)
- LMBRD1 (LMBR1 domain containing 1)
- GTF3C6 (general transcription factor IIIC subunit 6)
- CYP20A1 (cytochrome P450 family 20 subfamily A member 1)
- CALCA (calcitonin related polypeptide alpha)
- TATDN1 (TatD DNase domain containing 1)
- ACTR6 (actin related protein 6)
- ITFG1 (integrin alpha FG-GAP repeat containing 1)
- LRMDA (leucine rich melanocyte differentiation associated)
- ERGIC2 (ERGIC and golgi 2)
- VPS35 (VPS35 retromer complex component)
- CALCB (calcitonin related polypeptide beta)
- AK3 (adenylate kinase 3)
- MRPL51 (mitochondrial ribosomal protein L51)
- TIMM10B (translocase of inner mitochondrial membrane 10B)
- MS4A6A (membrane spanning 4-domains A6A)
- HDAC8 (histone deacetylase 8)
- JKAMP (JNK1/MAPK8 associated membrane protein)
- DDC (dopa decarboxylase)
- NDUFA13 (NADH:ubiquinone oxidoreductase subunit A13)
- RAB31 (RAB31, member RAS oncogene family)
- DCTPP1 (dCTP pyrophosphatase 1)
- GCH1 (GTP cyclohydrolase 1)
- BACE2 (beta-secretase 2)
- EIF2A (eukaryotic translation initiation factor 2A)
- ADM (adrenomedullin)
- SLC18A1 (solute carrier family 18 member A1)
